Organism: Homo sapiens
Source: Harmonizome dataset Pathway Commons Protein-Protein Interactions
Set type: interacting protein
Association: protein-protein associations from low-throughput or high-throughput protein-protein interaction data
Measurement: association by data aggregation

Genes (14):
DICER1, EEF1A1, H2AC20, HNRNPH1, HSPA1B, KAT2B, KIF11, PRMT5, RBM10, STK38, SUMO2, TUBB1, UBC, WDR77

Gene list: MYSM1
Myb-like, SWIRM and MPN domains 1.  (NCBI Entrez Gene Database, 114803)
Link: http://www.ncbi.nlm.nih.gov/gene/114803
